sinoatrial node development
Canis lupus familiaris, Gene Ontology annotations

The process whose specific outcome is the progression of the sinoatrial (SA) node over time, from its formation to the mature structure. The SA node is part of the cardiac conduction system that controls the timing of heart muscle contraction. It relays electrical signals to the AV node.

Identifier: GO:0003163
Synonyms: SA node development; SAN development
Parent terms: is a atrial cardiac muscle tissue development; part of cardiac conduction system development
Child terms with annotated genes: sinoatrial node cell differentiation (3)
Aspect: biological process
Evidence codes: IEA electronic annotation

Genes annotated directly (3):
- GATA6 (GATA binding protein 6): involved in, IEA
- SHOX2 (SHOX homeobox 2): involved in, IEA
- TBX5 (T-box transcription factor 5): involved in, IEA

Further genes annotated to more specific terms (2):
- MESP1 (mesoderm posterior bHLH transcription factor 1)
- ISL1 (ISL LIM homeobox 1)
